# positive T cell selection

Organism: Macaca mulatta
Source: Gene Ontology annotations
Aspect: biological process
Evidence codes: IEA electronic annotation

The process of sparing immature T cells which react with self-MHC protein complexes with low affinity levels from apoptotic death.

Genes annotated directly (1):
- THEMIS (thymocyte selection associated): involved in, IEA

Further genes annotated to more specific terms (13):
- TBX21 (T-box transcription factor 21)
- ZAP70 (zeta chain of T cell receptor associated protein kinase 70)
- TOX (thymocyte selection associated high mobility group box)
- IL6 (interleukin 6)
- BATF (basic leucine zipper ATF-like transcription factor)
- SHH (sonic hedgehog signaling molecule)
- CD3E (CD3 epsilon subunit of T-cell receptor complex)
- MTOR (mechanistic target of rapamycin kinase)
- CD3D (CD3 delta subunit of T-cell receptor complex)
- SPN (sialophorin)
- IRF4 (interferon regulatory factor 4)
- CD3G (CD3 gamma subunit of T-cell receptor complex)
- SLAMF6 (SLAM family member 6)

Identifier: GO:0043368
Synonyms: positive T lymphocyte selection; positive T-cell selection; positive T-lymphocyte selection
Parent terms: is a T cell selection
Child terms with annotated genes: CD4-positive or CD8-positive, alpha-beta T cell lineage commitment (9); positive thymic T cell selection (5)
